red light signaling pathway
Arabidopsis thaliana, Gene Ontology annotations

The series of molecular signals initiated upon sensing of red light by a photoreceptor molecule. Red light is electromagnetic radiation of wavelength of 580-700nm. An example of this response is seen at the beginning of many plant species developmental stages. These include germination, and the point when cotyledon expansion is triggered. In certain species these processes take place in response to absorption of red light by the pigment molecule phytochrome, but the signal can be reversed by exposure to far red light. During the initial phase the phytochrome molecule is only present in the red light absorbing form, but on absorption of red light it changes to a far red light absorbing form, triggering progress through development. An immediate short period of exposure to far red light entirely returns the pigment to its initial state and prevents triggering of the developmental process. A thirty minute break between red and subsequent far red light exposure renders the red light effect irreversible, and development then occurs regardless of whether far red light exposure subsequently occurs.

Identifier: GO:0010161
Synonyms: red light phototransduction; red light signal transduction; red light signalling pathway
Parent terms: is a red or far-red light signaling pathway; is a cellular response to red light
Aspect: biological process
Evidence codes: IBA biological aspect of ancestor; IDA direct assay; IEP expression pattern; IGI genetic interaction; IMP mutant phenotype

Genes annotated directly (10):
- ARR3 (response regulator 3): acts upstream of or within, IMP PMID:14973166
- COL3 (CONSTANS-like 3): acts upstream of or within, IMP PMID:16339850 | involved in, IBA
- DAG2 (Dof-type zinc finger DNA-binding family protein): acts upstream of or within, IMP PMID:25850831 | involved in, IBA
- HRB1 (Drought-responsive family protein): acts upstream of or within, IMP PMID:15705950
- PAPP2C (phytochrome-associated protein phosphatase type 2C): acts upstream of or within, IEP PMID:18564962
- PHYA (phytochrome A): acts upstream of or within, IMP PMID:17076805
- PHYB (phytochrome B): acts upstream of or within, IMP PMID:17076805
- PIF4 (phytochrome interacting factor 4): acts upstream of or within, IGI with PHYB PMID:12006496 | involved in, IBA
- PIL5 (phytochrome interacting factor 3-like 5): acts upstream of or within, IDA PMID:18539749 | involved in, IBA
- TOPP4 (type one serine/threonine protein phosphatase 4): acts upstream of or within, IGI with PHYB PMID:26704640; IMP PMID:26704640

Genes annotated directly: involved in, IBA (7):
- AT1G64620 (Dof-type zinc finger DNA-binding family protein)
- AT4G28790 (basic helix-loop-helix (bHLH) DNA-binding superfamily protein)
- AT4G28800 (basic helix-loop-helix (bHLH) DNA-binding superfamily protein)
- AT4G28811 (basic helix-loop-helix (bHLH) DNA-binding superfamily protein)
- AT4G28815 (basic helix-loop-helix (bHLH) DNA-binding superfamily protein)
- DAG1 (Dof-type zinc finger DNA-binding family protein)
- PIL6 (phytochrome interacting factor 3-like 6)
